Gene list: dorsal closure embryo
Species: Drosophila melanogaster
Database: FlyEnrichr library Anatomy GeneRIF Predicted zscore
Set type: genes predicted for the term from their co-expression with genes already linked to it

Genes (15):
- ci (cubitus interruptus)
- Cirl (Calcium-independent receptor for alpha-latrotoxin)
- dally (division abnormally delayed)
- ds (dachsous)
- ed (echinoid)
- Eph (Eph receptor tyrosine kinase)
- goe (gone early)
- Inx2 (Innexin 2)
- Itpr (Inositol 1,4,5,-trisphosphate receptor)
- kug (kugelei)
- Pkn (Protein kinase N)
- sano (serrano)
- scrib (scribble)
- wg (wingless)
- wit (wishful thinking)
